proline-tRNA ligase activity
Rattus norvegicus, Gene Ontology annotations

Catalysis of the reaction: ATP + L-proline + tRNA(Pro) = AMP + diphosphate + L-prolyl-tRNA(Pro).

Identifier: GO:0004827
Synonyms: prolyl-tRNA synthetase activity
Parent terms: is a aminoacyl-tRNA ligase activity
Aspect: molecular function
Evidence codes: IBA biological aspect of ancestor; IEA electronic annotation; ISO sequence orthology; ISS sequence or structural similarity

Genes annotated directly (2):
- Eprs1 (glutamyl-prolyl-tRNA synthetase 1): enables, IEA; IBA; ISO
- Pars2 (prolyl-tRNA synthetase 2, mitochondrial): enables, IEA; ISS; IBA
